chemical homeostasis (GO:0048878)
Danio rerio, FishEnrichr library GO Biological Process 2018

Set type: genes annotated to a Gene Ontology biological process

Genes (26):
abhd4, abhd8a, abhd8b, acox1, acox3, acoxl, ca5a, cps1, fis1, foxi3a, klhl3, nr0b1, nr1h3, nr1h4, nr1h5, nr3c1, oxt, pck1, pnpla2, pnpla3, prl, psmd10, rhbg, rhcgb, tjp3,
tlcd3ba
